# modulation of chemical synaptic transmission

Organism: Homo sapiens
Source: SynGO expert annotations, shown on human orthologs

Genes annotated directly (99):
- ABR (ABR activator of RhoGEF and GTPase): (Intact tissue, Genetic transformation, Field recordings) PMID 20962234
- ADCY1 (adenylate cyclase 1): (Intact tissue, Genetic transformation, Field recordings) PMID 10482244
- ADCY8 (adenylate cyclase 8): (Intact tissue, Genetic transformation, Field recordings) PMID 10482244; (Intact tissue, Genetic transformation, Field recordings) PMID 14585998
- AKAP12 (A-kinase anchoring protein 12): (Intact tissue, Genetic transformation, Whole-cell patch clamp, Western blot) PMID 23238728
- AKAP7 (A-kinase anchoring protein 7): (Intact tissue, Genetic transformation, Whole-cell patch clamp, Field recordings) PMID 27911261
- ARC (activity regulated cytoskeleton associated protein): (Intact tissue, RNAi / shRNA, Whole-cell patch clamp) PMID 17898216
- ARHGAP44 (Rho GTPase activating protein 44): (Cultured neurons, Over-expression, Confocal) PMID 23739967
- ARRB2 (arrestin beta 2): (Intact tissue, Genetic transformation, Whole-cell patch clamp) PMID 27886171
- BAIAP2 (BAR/IMD domain containing adaptor protein 2): (Intact tissue, Genetic transformation, Whole-cell patch clamp, Field recordings) PMID 19193906
- BAIAP3 (BAI1 associated protein 3): (Intact tissue, Genetic transformation, Whole-cell patch clamp) PMID 23698091
- BCR (BCR activator of RhoGEF and GTPase): (Intact tissue, Genetic transformation, Field recordings) PMID 20962234
- BTBD9 (BTB domain containing 9): (Intact tissue, Genetic transformation, Whole-cell patch clamp, Field recordings) PMID 22536397
- CAMKV (CaM kinase like vesicle associated): (Intact tissue, Cultured neurons, RNAi / shRNA, Antibody, Confocal, Whole-cell patch clamp, Field recordings) PMID 27796283
- CDH11 (cadherin 11): (Intact tissue, Genetic transformation, none of the above, Field recordings) PMID 10860580
- CDH2 (cadherin 2): (Intact tissue, Antagonist / agonist, Field recordings) PMID 9655504
- CDKL5 (cyclin dependent kinase like 5): (Intact tissue, Cultured neurons, RNAi / shRNA, Over-expression, Antibody, Confocal, Electrophysiology, IP + WB/MSMS) PMID 22922712
- CFL1 (cofilin 1): (Intact tissue, Antagonist / agonist, Whole-cell patch clamp) PMID 16025109
- CHMP2B (charged multivesicular body protein 2B): (Intact tissue, RNAi / shRNA, Over-expression, Confocal, Whole-cell patch clamp) PMID 25698751
- CNTNAP4 (contactin associated protein family member 4): (Intact tissue, Genetic transformation, Electron Microscopy, Electrophysiology) PMID 24870235
- CPEB1 (cytoplasmic polyadenylation element binding protein 1): (Intact tissue, RNAi / shRNA, Field recordings, Electrophysiology) PMID 14697206
- DGKB (diacylglycerol kinase beta): (Intact tissue, Genetic transformation, Field recordings) PMID 20657643
- DGKE (diacylglycerol kinase epsilon): (Intact tissue, Genetic transformation, Field recordings) PMID 11287665
- DLGAP1 (DLG associated protein 1): (Cultured neurons, Over-expression, Whole-cell patch clamp, Protein-protein interaction) PMID 22328512
- DLGAP2 (DLG associated protein 2): (Intact tissue, Genetic transformation, Electron Microscopy, Wide-field fluorescence, Whole-cell patch clamp, Biochemical fractionation) PMID 25071926
- DLGAP3 (DLG associated protein 3): (Intact tissue, Genetic transformation, Electron Microscopy, Field recordings, Western blot, Biochemical fractionation) PMID 17713528
- DNM1 (dynamin 1): (Intact tissue, RNAi / shRNA, Field recordings) PMID 24643165
- EPHA7 (EPH receptor A7): (Intact tissue, Cultured neurons, Genetic transformation, Microscopy, Whole-cell patch clamp) PMID 24707048
- EPHB1 (EPH receptor B1): (Intact tissue, Genetic transformation, Antibody, Microscopy, Field recordings, Western blot) PMID 19523204
- FYN (FYN proto-oncogene, Src family tyrosine kinase): (Intact tissue, Genetic transformation, Whole-cell patch clamp) PMID 1361685
- GABRR1 (gamma-aminobutyric acid type A receptor subunit rho1): (Intact tissue, Genetic transformation, Antagonist / agonist, Confocal, Whole-cell patch clamp) PMID 12019334; (Intact tissue, Genetic transformation, Whole-cell patch clamp) PMID 12019334
- GLRA2 (glycine receptor alpha 2): (Intact tissue, Genetic transformation, Antagonist / agonist, Whole-cell patch clamp) PMID 30374290
- GNAI2 (G protein subunit alpha i2): (Intact tissue, Genetic transformation, Whole-cell patch clamp) PMID 16606834
- GPER1 (G protein-coupled estrogen receptor 1): (Intact tissue, Antagonist / agonist, Field recordings) PMID 29421611
- GRM5 (glutamate metabotropic receptor 5): (Intact tissue, Genetic transformation, Whole-cell patch clamp) PMID 11431513
- HNRNPK (heterogeneous nuclear ribonucleoprotein K): (Cultured neurons, RNAi / shRNA, Electrophysiology) PMID 24990929
- IGSF8 (immunoglobulin superfamily member 8): (Intact tissue, Genetic transformation, Whole-cell patch clamp) PMID 33057002
- IQSEC2 (IQ motif and Sec7 domain ArfGEF 2): (Cultured neurons, RNAi / shRNA, Over-expression, Confocal, Whole-cell patch clamp) PMID 27009485
- ITGB1 (integrin subunit beta 1): (Intact tissue, Genetic transformation, Field recordings) PMID 17065460
- JAK2 (Janus kinase 2): (Intact tissue, RNAi / shRNA, Whole-cell patch clamp) PMID 22284190
- KCNN2 (potassium calcium-activated channel subfamily N member 2): (Intact tissue, Antagonist / agonist, Field recordings) PMID 26166566
- L1CAM (L1 cell adhesion molecule): (Intact tissue, Antagonist / agonist, Field recordings) PMID 7997264
- LRFN2 (leucine rich repeat and fibronectin type III domain containing 2): (Intact tissue, Genetic transformation, Whole-cell patch clamp, Field recordings) PMID 28604739
- LRRC4 (leucine rich repeat containing 4): (Intact tissue, Genetic transformation, Field recordings) PMID 25411505
- LRRC4C (leucine rich repeat containing 4C): (Intact tissue, Genetic transformation, Field recordings) PMID 25411505
- MAPK3 (mitogen-activated protein kinase 3): (Intact tissue, Genetic transformation, Field recordings) PMID 12062026
- MAPK8 (mitogen-activated protein kinase 8): (Intact tissue, Genetic transformation, Field recordings) PMID 17284179
- MAPK9 (mitogen-activated protein kinase 9): (Intact tissue, Genetic transformation, Field recordings) PMID 15816869
- MYO5B (myosin VB): (Intact tissue, Genetic transformation, Whole-cell patch clamp, Optical physiology) PMID 18984164
- NCAM1 (neural cell adhesion molecule 1): (Intact tissue, Over-expression, Antibody, Field recordings) PMID 7997264
- NCAN (neurocan): (Intact tissue, Genetic transformation, none of the above, Field recordings) PMID 11486035
- NLGN4X (neuroligin 4 X-linked): (Cultured neurons, Genetic transformation, Over-expression, Whole-cell patch clamp, Confocal) PMID 31257103
- NRG3 (neuregulin 3): (Intact tissue, Over-expression, Field recordings) PMID 29114105
- NTNG1 (netrin G1): (Intact tissue, Genetic transformation, Field recordings) PMID 25411505
- NTNG2 (netrin G2): (Intact tissue, Genetic transformation, Field recordings) PMID 25411505
- NXPH1 (neurexophilin 1): (Intact tissue, Over-expression, Genetic transformation, Whole-cell patch clamp) PMID 24639499
- NXPH4 (neurexophilin 4): (Intact tissue, Genetic transformation, Whole-cell patch clamp) PMID 31524598
- P2RX3 (purinergic receptor P2X 3): (Intact tissue, Genetic transformation, Field recordings) PMID 17074061
- PACSIN2 (protein kinase C and casein kinase substrate in neurons 2): (Cultured neurons, Genetic transformation, Whole-cell patch clamp) PMID 23918399
- PAFAH1B1 (platelet activating factor acetylhydrolase 1b regulatory subunit 1): (Intact tissue, Genetic transformation, Whole-cell patch clamp) PMID 29150182
- PCDH8 (protocadherin 8): (Intact tissue, Antagonist / agonist, Field recordings) PMID 10383464
- PDE4A (phosphodiesterase 4A): (Intact tissue, Over-expression, Field recordings) PMID 27559174
- PFN1 (profilin 1): (Cultured neurons, RNAi / shRNA, Confocal, Fluorescence recovery after photobleaching, Whole-cell patch clamp) PMID 26951674
- PFN2 (profilin 2): (Cultured neurons, RNAi / shRNA, Confocal, Fluorescence recovery after photobleaching, Whole-cell patch clamp) PMID 26951674
- PLCB4 (phospholipase C beta 4): (Intact tissue, Genetic transformation, Whole-cell patch clamp) PMID 11551922
- PLCG1 (phospholipase C gamma 1): (Intact tissue, Genetic transformation, Field recordings) PMID 28138157
- PLPPR4 (phospholipid phosphatase related 4): (Intact tissue, Cultured neurons, Genetic transformation, Confocal, Field recordings) PMID 27453502
- PPP1R9A (protein phosphatase 1 regulatory subunit 9A): (Intact tissue, Genetic transformation, Whole-cell patch clamp) PMID 16600521
- PRKAR1B (protein kinase cAMP-dependent type I regulatory subunit beta): (Intact tissue, Genetic transformation, Field recordings) PMID 7568030; (Intact tissue, Genetic transformation, Field recordings) PMID 9054501
- PRKAR2A (protein kinase cAMP-dependent type II regulatory subunit alpha): (Intact tissue, Genetic transformation, Field recordings) PMID 15255994
- PRKAR2B (protein kinase cAMP-dependent type II regulatory subunit beta): (Intact tissue, Genetic transformation, Field recordings) PMID 15483123
- PTN (pleiotrophin): (Intact tissue, Genetic transformation, Over-expression, Field recordings) PMID 12093164
- PTPRA (protein tyrosine phosphatase receptor type A): (Intact tissue, Genetic transformation, Field recordings) PMID 12912911
- PTPRD (protein tyrosine phosphatase receptor type D): (Intact tissue, Genetic transformation, Field recordings) PMID 10856223
- PTPRS (protein tyrosine phosphatase receptor type S): (Intact tissue, Genetic transformation, Field recordings) PMID 22519304
- RGS14 (regulator of G protein signaling 14): (Intact tissue, Genetic transformation, Whole-cell patch clamp) PMID 28776200
- ROR2 (ROR family WNT receptor 2): (Cultured neurons, RNAi / shRNA, Whole-cell patch clamp) PMID 26311509
- RPS6KB1 (ribosomal protein S6 kinase B1): (Intact tissue, Genetic transformation, Field recordings) PMID 18174371
- RTN4 (reticulon 4): (Cultured neurons, Genetic transformation, Antagonist / agonist, Whole-cell patch clamp) PMID 30040841
- SHANK1 (SH3 and multiple ankyrin repeat domains 1): (Intact tissue, Cultured neurons, Genetic transformation, Electron Microscopy, Confocal, Electrophysiology, Western blot, Biochemical fractionation) PMID 18272690
- SHANK3 (SH3 and multiple ankyrin repeat domains 3): (Intact tissue, Genetic transformation, Confocal, Electrophysiology, Western blot) PMID 27161151
- SLC6A6 (solute carrier family 6 member 6): (Intact tissue, Genetic transformation, Field recordings) PMID 12824447
- STAT3 (signal transducer and activator of transcription 3): (Cultured neurons, RNAi / shRNA, Antagonist / agonist, Whole-cell patch clamp) PMID 22284190
- STAU1 (staufen double-stranded RNA binding protein 1): (Intact tissue, RNAi / shRNA, Confocal, Field recordings) PMID 21635779
- STX3 (syntaxin 3): (Intact tissue, Cultured neurons, RNAi / shRNA, Over-expression, Confocal, Whole-cell patch clamp) PMID 23395379
- SYNGAP1 (synaptic Ras GTPase activating protein 1): (Cultured neurons, Cell-free system, RNAi / shRNA, Over-expression, Antibody, Confocal, Microscopy, Protein-protein interaction) PMID 27565345
- SYNGR1 (synaptogyrin 1): (Intact tissue, Genetic transformation, Whole-cell patch clamp) PMID 10595519
- SYNPR (synaptoporin): (Cultured neurons, RNAi / shRNA, Antibody, Confocal, Whole-cell patch clamp) PMID 23312519
- SYP (synaptophysin): (Intact tissue, Genetic transformation, Whole-cell patch clamp) PMID 10595519
- TNR (tenascin R): (Intact tissue, Genetic transformation, Field recordings, Electrophysiology) PMID 11377840
- TRIO (trio Rho guanine nucleotide exchange factor): (Intact tissue, RNAi / shRNA, Over-expression, Whole-cell patch clamp) PMID 26858404
- TRPC1 (transient receptor potential cation channel subfamily C member 1): (Intact tissue, Cultured neurons, Non-neuronal tissue, RNAi / shRNA, Whole-cell patch clamp, IP + WB/MSMS) PMID 31996247
- TUBB2B (tubulin beta 2B class IIb): (Intact tissue, Genetic transformation, Confocal, Field recordings) PMID 27594048
- UBE2I (ubiquitin conjugating enzyme E2 I): (Intact tissue, Over-expression, Whole-cell patch clamp, Field recordings) PMID 25448527
- UBE3A (ubiquitin protein ligase E3A): (Intact tissue, Genetic transformation, Field recordings) PMID 26166566
- VGF (VGF nerve growth factor inducible): (Cultured neurons, Antagonist / agonist, Whole-cell patch clamp) PMID 14645472
- VPS35 (VPS35 retromer complex component): (Intact tissue, Genetic transformation, Electrophysiology, Western blot) PMID 30155515
- WNK1 (WNK lysine deficient protein kinase 1): (Intact tissue, Cultured neurons, RNAi / shRNA, Antagonist / agonist, Electrophysiology) PMID 26126716
- WNT3A (Wnt family member 3A): (Intact tissue, Over-expression, Antagonist / agonist, Antibody, Confocal, Field recordings) PMID 16501258
- WNT5A (Wnt family member 5A): (Intact tissue, Cultured neurons, Antagonist / agonist, Whole-cell patch clamp, Field recordings, Photoconversion assay) PMID 26311509

Identifier: GO:0050804
Parent terms: under chemical synaptic transmission
